# Sensenbrenner syndrome

Organism: Homo sapiens
Source: Enrichr library Jensen DISEASES
Set type: genes associated with a disease
Resource: http://diseases.jensenlab.org/

Genes (14):
DPH1, DYNC2H1, EVC, EVC2, IFT122, IFT140, IFT172, IFT52, IFT80, NEK1, TTC21B, TULP4, WDR19, WDR35
